# Miconazole

Organism: Homo sapiens
Source: Harmonizome dataset CTD Gene-Chemical Interactions
Set type: chemical
Association: gene-chemical associations by manual literature curation
Measurement: association by literature curation

A racemate composed of equimolar amounts of (R)- and (S)-miconazole. Used (as its nitrate salt) to treat skin infections such as athlete's foot, jock itch, ringworm and other fungal skin infections. It inhibits the synthesis of ergosterol, a critical component of fungal cell membranes. (Chemical Entities of Biological Interest Ontology, CHEBI_6923)

Genes (9):
ABCB1, SLC22A2, CYP2C19, IL5, CYP19A1, CYP51A1, CYP2C9, IL4, CYP3A4

Link: http://ctdbase.org/detail.go?type=chem&acc=D008825
